warburg-cinotti syndrome
Homo sapiens, GenCC gene-disease validity submissions

Identifier: MONDO:0032579

Genes (1):
- DDR2 (discoidin domain receptor tyrosine kinase 2): limited (autosomal dominant, Ambry Genetics); moderate (autosomal dominant, ClinGen) PMID:9659899 PMID:30449416; limited (autosomal dominant, Illumina) PMID:9659899 PMID:11375938; limited (unknown, Labcorp Genetics (formerly Invitae)) PMID:30449416; 2 more
